positive regulation of cell growth
Homo sapiens, miEAA, miRPathDB GO Biological process mature

microRNAs (30):
hsa-miR-140-5p, hsa-miR-448, hsa-miR-125a-5p, hsa-miR-185-5p, hsa-miR-21-5p, hsa-miR-133b, hsa-miR-6132, hsa-miR-574-3p, hsa-miR-1-5p, hsa-miR-200c-3p, hsa-miR-6731-3p, hsa-miR-133a-3p, hsa-miR-145-5p, hsa-miR-6836-5p, hsa-miR-22-3p, hsa-miR-625-3p, hsa-miR-200b-3p, hsa-miR-199a-5p, hsa-miR-27a-3p, hsa-miR-27a-5p, hsa-miR-224-5p, hsa-miR-451a, hsa-miR-125b-5p, hsa-miR-1-3p, hsa-miR-34a-5p,
hsa-miR-146a-5p, hsa-miR-199a-3p, hsa-miR-206, hsa-miR-126-3p, hsa-miR-199b-5p
